Organism: Rattus norvegicus
Source: PANTHER Pathway, Enrichment Map gene sets
Note: members projected from human orthologs

Genes (82):
- Tnf (tumor necrosis factor)
- Prkcb (protein kinase C, beta)
- Bik (BCL2-interacting killer)
- Xiap (X-linked inhibitor of apoptosis)
- Nfkb1 (nuclear factor kappa B subunit 1)
- Tnfrsf1b (TNF receptor superfamily member 1B)
- Map2k3 (mitogen activated protein kinase kinase 3)
- Madd (MAP-kinase activating death domain)
- Rela (RELA proto-oncogene, NF-kB subunit)
- Fadd (Fas associated via death domain)
- Bax (BCL2 associated X, apoptosis regulator)
- Tnfsf10 (TNF superfamily member 10)
- Map3k1 (mitogen-activated protein kinase kinase kinase 1)
- Casp7 (caspase 7)
- Pik3cg (phosphatidylinositol-4,5-bisphosphate 3-kinase, catalytic subunit gamma)
- Bcl2 (BCL2, apoptosis regulator)
- Gzmf (granzyme F)
- Tp53 (tumor protein p53)
- Atf6b (activating transcription factor 6 beta)
- Apaf1 (apoptotic peptidase activating factor 1)
- Traf2 (Tnf receptor-associated factor 2)
- Bcl2l1 (Bcl2-like 1)
- Atf6 (activating transcription factor 6)
- Aifm1 (apoptosis inducing factor, mitochondria associated 1)
- Mapk9 (mitogen-activated protein kinase 9)
- Prkch (protein kinase C, eta)
- Chuk (component of inhibitor of nuclear factor kappa B kinase complex)
- Diablo (diablo, IAP-binding mitochondrial protein)
- Fos (Fos proto-oncogene, AP-1 transcription factor subunit)
- Jdp2 (Jun dimerization protein 2)
- Birc2 (baculoviral IAP repeat-containing 2)
- Endog (endonuclease G)
- Atf4 (activating transcription factor 4)
- Mapk1 (mitogen activated protein kinase 1)
- Nfkb2 (nuclear factor kappa B subunit 2)
- Map2k4 (mitogen activated protein kinase kinase 4)
- Prkca (protein kinase C, alpha)
- Faslg (Fas ligand)
- Map4k2 (mitogen activated protein kinase kinase kinase kinase 2)
- Prkcq (protein kinase C, theta)
- Ripk1 (receptor interacting serine/threonine kinase 1)
- Akt3 (AKT serine/threonine kinase 3)
- Atf2 (activating transcription factor 2)
- Casp3 (caspase 3)
- Akt1 (AKT serine/threonine kinase 1)
- Nfkbia (NFKB inhibitor alpha)
- Atf3 (activating transcription factor 3)
- Pik3cd (phosphatidylinositol-4,5-bisphosphate 3-kinase, catalytic subunit delta)
- Atf7 (activating transcription factor 7)
- Cycs (cytochrome c, somatic)
- Prkcd (protein kinase C, delta)
- Mapk10 (mitogen activated protein kinase 10)
- Akt2 (AKT serine/threonine kinase 2)
- Cradd (CARD and death domain containing adaptor protein)
- Jun (Jun proto-oncogene, AP-1 transcription factor subunit)
- Prkce (protein kinase C, epsilon)
- Prkra (protein activator of interferon induced protein kinase EIF2AK2)
- Igf2r (insulin-like growth factor 2 receptor)
- Bcl2l11 (Bcl2-like 11)
- Birc3 (baculoviral IAP repeat-containing 3)
- Rel (REL proto-oncogene, NF-kB subunit)
- Ltb (lymphotoxin beta)
- Prkcg (protein kinase C, gamma)
- Ikbkb (inhibitor of nuclear factor kappa B kinase subunit beta)
- Casp9 (caspase 9)
- Map2k7 (mitogen activated protein kinase kinase 7)
- Map3k14 (mitogen-activated protein kinase kinase kinase 14)
- Tradd (TNFRSF1A-associated via death domain)
- Casp8 (caspase 8)
- Tnfrsf10b (TNF receptor superfamily member 10b)
- Map4k3 (mitogen-activated protein kinase kinase kinase kinase 3)
- Mapk8 (mitogen-activated protein kinase 8)
- Daxx (death-domain associated protein)
- Eif2ak2 (eukaryotic translation initiation factor 2-alpha kinase 2)
- Fas (Fas cell surface death receptor)
- Lta (lymphotoxin alpha)
- Pik3cb (phosphatidylinositol-4,5-bisphosphate 3-kinase, catalytic subunit beta)
- Atf1 (activating transcription factor 1)
- Bak1 (BCL2-antagonist/killer 1)
- Tnfrsf1a (TNF receptor superfamily member 1A)
- Mapk3 (mitogen activated protein kinase 3)
- Eif2s1 (eukaryotic translation initiation factor 2 subunit alpha)

Pathway: Apoptosis signaling pathway
Identifier: P00006
